CAMK2B
Homo sapiens, Enrichr library KEA 2015

Set type: substrates of a kinase
Resource: http://amp.pharm.mssm.edu/Enrichr

Genes (26):
- PRKAA1 (protein kinase AMP-activated catalytic subunit alpha 1)
- GFAP (glial fibrillary acidic protein)
- GRIN2A (glutamate ionotropic receptor NMDA type subunit 2A)
- TH (tyrosine hydroxylase)
- FLNA (filamin A)
- GRIA1 (glutamate ionotropic receptor AMPA type subunit 1)
- VPS72 (vacuolar protein sorting 72 homolog)
- PPP1R14A (protein phosphatase 1 regulatory inhibitor subunit 14A)
- STMN1 (stathmin 1)
- CFL2 (cofilin 2)
- COL4A3 (collagen type IV alpha 3 chain)
- PLCB3 (phospholipase C beta 3)
- KRT8 (keratin 8)
- ADCY3 (adenylate cyclase 3)
- CAMK2B (calcium/calmodulin dependent protein kinase II beta)
- ETS1 (ETS proto-oncogene 1, transcription factor)
- KRT18 (keratin 18)
- DLG1 (discs large MAGUK scaffold protein 1)
- ATP2A2 (ATPase sarcoplasmic/endoplasmic reticulum Ca2+ transporting 2)
- KCND2 (potassium voltage-gated channel subfamily D member 2)
- HSF1 (heat shock transcription factor 1)
- CEBPB (CCAAT enhancer binding protein beta)
- CREB1 (cAMP responsive element binding protein 1)
- GRIN2B (glutamate ionotropic receptor NMDA type subunit 2B)
- QDPR (quinoid dihydropteridine reductase)
- PEA15 (proliferation and apoptosis adaptor protein 15)
